# ZNF534 (zinc finger protein 534)

Organism: Homo sapiens
Source: ChEA3 tissue library, circulatory
Content: genes co-expressed with the factor in samples of this tissue

Co-expressed genes (300):
PPP1R12BP1, RP11-432M8.8, PRAMEF34P, RP11-812E19.13, CYCSP32, RP11-321E2.10, IGHV2OR16-5, RP11-267M23.5, TRIM49D1, RP13-77O11.11, CTD-3187F8.12, TRIM53CP, ANKRD36P1, CYCSP49, AC073135.3, AC002075.3, PPP1R12BP2, TP53TG3B, RP11-179H18.8, POLR3KP2, AC018512.1, TRIM53AP, RP11-215A19.2, OR9N1P, ZNF560,
RP11-73E17.3, IGHV1OR16-1, TRAV21, AC133551.1, DUX4L16, TRAJ57, OR7E104P, MMP1, C10orf90, SMUG1P1, LHX5, RP11-511I11.1, TP53TG3, RPL7AP28, RP11-453D16.2, RXFP3, APCDD1L, RP11-432M8.9, TREML3P, ERVV-2, RPL35AP22, RP11-411G2.1, RP11-673E1.3, PAPSS2, TPTE2P4,
MMP14, DRP2, RP11-366M4.8, IL9, RP11-409K20.7, RARRES2P1, RPL7L1P8, TP53TG3D, OR7E12P, OR7E106P, LOC102723475, NEU2, EPDR1, SEMA3D, ASPH, CETN4P, SPOCK3, FAM86GP, AC009237.16, SNRPGP6, CH507-236L23.5, TECTB, RP11-564P9.1, UCHL1, FGF20,
RP11-529A4.4, GALNT10, SERPINI1, ASB1, TP53TG3C, PAPPA, PRAMEF8, CNTN3, RP11-804F13.2, LACTB, PDPN, TSLIG3A, LRRC38, LHFPL1, ERLEC1, GYPE, CXCL6, RP11-30H9.1, RP11-616K6.1, ARF4, SRPRA, YIPF5, ANGPT1, DCBLD2, NXNP1,
SERINC3, LIF, CNIH3, STXBP1, ADAMTS12, C11orf87, GIP, GLIPR1, PCDHGB5, SSU72P6, KCTD4, TAF13, IDS, AC009237.17, AC009238.7, TCN1, POLR3KP1, CD200, ULBP2, CTB-10G5.1, RP11-344A7.1, RP11-611L7.2, SLAMF9, IL1RAPL2, CALU,
SPRYD7, TMEM230, CDH10, EPG5, FEZ1, ARL1, SDHC, GAPDHP56, ATP6V1E1, KIFBP, PFN2, SSH1, USB1, KDELR3, ATP2C1, CTC-451A6.5, AC136612.1, ZDHHC9, SELENOT, TBCA, SLC13A3, CRYBA2, RNF145, UXS1, OR10Y1P,
TP53TG3F, GDI1, RAB5B, RP11-549B18.3, MRPL33, TOMM7, SHOX2, SCOCP1, EXT2, OCRL, PEX19, CKAP4, BRSK1, AFP, C6orf58, PPP1R11, FGFR3P5, IL6, C6orf89, ATXN10, RP11-1134I14.4, MT-CO1, MAGED1, ARSK, GLRB,
CACNG7, PIGV, OSTM1, GBF1, PRRC1, NDFIP2, RAB10, PFDN6, SPRYD3, PGRMC1, APOA5, NCSTN, SEC24D, SLC17A5, RP11-651K21.1, TSG101, SC5D, MCFD2, KDELR1, ADIPOR1, AKR1C2, S100A11, ALDH1A3, DUX4L51, PREPL,
OST4, LRP12, NKX2-2, SPANXB1, CHMP3, ZNF3, CCDC9B, NT5E, CETN2, TMT1B, RP11-402D21.3, BCL2L2, CAP2, PRAF2, SRXN1, CD68, TFG, PI3, PERP, SCML2P2, C12orf75, NPTN, TMEM9B, CTSLP1, AC007389.1,
MOSPD1, ATP6AP2, RP4-657E11.10, ACTBP6, FGF5, CALR4P, HTR7, MTRNR2L2, TMEM178B, AC018892.3, EIF2AK1, AGPAT1, SCOC, SIPA1L1, LYZL1, RGP1, NCEH1, RP11-119D9.4, DECR1, TGFBI, TMEM214, TCHHL1, CDH6, FAM3C, BMS1P3,
RP11-29H23.5, TMED7-TICAM2, FAM120B, ARSB, TRIM49C, RSU1, WFIKKN2, TRPC4, RAB1A, RP11-146F11.3, ZNF37CP, ERLIN2, OR51B5, HAPLN1, RP11-34H11.3, CYB5R1, ARL2-SNX15, MT-ND4L, MAP1A, PPIAP10, ZNF883, PLBD2, JKAMP, TRIM60P17, POFUT2,
RP11-816B4.1, CXCL1P1, MT-ND3, GIMD1, NDUFB4, UBQLN2, ADAM21, POPDC3, ADAM9, ANXA5, GPR107, IL1B, CNTN1, GBA1, KIFAP3, PTPRR, CTC-505O3.1, RPL7AP71, ANO10, SHISAL2B, UBE2Z, SSR3, CCL2, CPNE3, CACNG8
